Krueppel-associated box domain binding
Canis lupus familiaris, Gene Ontology annotations

Binding to a Krueppel-associated box (KRAB) domain of a protein. The approximately 75 amino acid KRAB domain is enriched in charged amino acids, and is found in the N-terminal regions of many zinc finger-containing transcription factors.

Identifier: GO:0035851
Synonyms: KRAB domain binding; Krueppel-associated box binding
Parent terms: is a protein domain specific binding
Aspect: molecular function
Evidence codes: IEA electronic annotation

Genes annotated directly (2):
- HDAC1 (histone deacetylase 1): enables, IEA
- TRIM28 (tripartite motif containing 28): enables, IEA
